# Importin-beta, N-terminal domain

Organism: Saccharomyces cerevisiae
Source: YeastEnrichr library InterPro Domains 2019
Set type: genes whose proteins contain a domain or belong to a family

Genes (9):
CRM1, CSE1, KAP114, KAP120, KAP123, KAP95, MTR10, NMD5, SXM1
